Organism: Bos taurus
Source: Gene Ontology annotations
Aspect: biological process
Evidence codes: IEA electronic annotation

Genes annotated directly (2):
- PAPSS1 (3'-phosphoadenosine 5'-phosphosulfate synthase 1): involved in, IEA
- PAPSS2 (3'-phosphoadenosine 5'-phosphosulfate synthase 2): involved in, IEA

GO term: sulfate assimilation
The pathways by which inorganic sulfate is processed and incorporated into sulfated compounds.
Identifier: GO:0000103
Synonyms: sulphate assimilation
Parent terms: is a sulfur compound metabolic process
